Organism: Homo sapiens
Source: Harmonizome dataset Reactome Pathways 2014
Set type: pathway

Genes (80):
ACTR1A AJUBA AKAP9 ALMS1 AURKA BORA BTRC CCNB1 CCNB2 CCP110 CDK1 CDK5RAP2 CEP131 CEP135 CEP152 CEP164 CEP192 CEP250 CEP290 CEP41 CEP43 CEP57 CEP63 CEP70 CEP72
CEP76 CEP78 CETN2 CKAP5 CLASP1 CNTRL CPAP CSNK1D CSNK1E CUL1 DCTN1 DCTN2 DCTN3 DYNC1H1 DYNC1I2 DYNLL1 FBXW11 HAUS2 HSP90AA1 MAPRE1 NDE1 NEDD1 NEK2 NINL ODF2
OFD1 OPTN PAFAH1B1 PCM1 PCNT PLK1 PLK4 PPP1CB PPP1R12A PPP1R12B PPP2R1A PRKACA PRKAR2B RAB8A RPS27A SDCCAG8 SFI1 SKP1 SSNA1 TUBA1A TUBA4A TUBB TUBB4A TUBB4B TUBG1
UBA52 UBB UBC YWHAE YWHAG

Set: Regulation of PLK1 Activity at G2/M Transition
Link: http://www.reactome.org/PathwayBrowser/#/R-HSA-2565942
